Status Epilepticus
Homo sapiens, Enrichr library GeDiPNet 2023

Set type: genes associated with a disease
Resource: http://gedipnet.bicnirrh.res.in/

Genes (171):
AARS1, ABCC2, ACTL6B, ALDH5A1, ALDH7A1, AMACR, ANK3, AP3B2, AQP4, ARV1, ARX, ATP1A1, ATP1A3, ATP2A2, ATP6V0A2, ATP6V1A, ATXN10, BDNF, BECN1, BSCL2, CACNA1A, CACNA1B, CACNA1E, CACNB4, CAD,
CARS2, CASP1, CASP3, CASP8, CAT, CCDC88A, CCL2, CCL3, CCR10, CCR2, CCR3, CCR7, CCR8, CCR9, CD40, CDH2, CHD2, CILK1, CLCN2, CLTC, CNKSR2, CNR1, COG8, COX7B, CRH,
CTSD, CYFIP2, DEAF1, DHCR24, DHDDS, DIS3L2, DMD, DNM1, DNM1L, ECE1, EEF1A2, EFHC1, EHMT1, EIF2AK2, EIF2AK3, EIF2S1, EPM2A, EPO, FGF12, FH, FIG4, FOS, GABRA1, GABRB2, GABRD,
GABRG2, GALC, GAP43, GDNF, GPAA1, GRIA2, GRIA3, GRIN2D, GRM1, GRM5, HCCS, HCN1, HMOX1, HSPB1, IL1RN, ITPA, JRK, JUN, JUNB, JUND, KCNA2, KCNB1, KCNK5, KCNMA1, KCNQ3,
KCNT1, KIF11, LAMP2, LMNB2, MEF2C, NARS2, NDUFB11, NECAP1, NEXMIF, NGF, NHLRC1, NOS1, NOS2, NTF3, NTRK2, NTRK3, NUS1, PARS2, PCDH19, PDSS2, PDXK, PLPBP, PNPO, POLG, PPP3CA,
PRODH, PTGS2, PTK2B, QARS1, RET, RHOBTB2, RNU4ATAC, RRM2B, SCN1A, SCN2A, SCN3A, SCN8A, SCN9A, SLC12A5, SLC13A5, SLC19A3, SLC1A2, SLC2A1, SLC6A1, SLC8A1, SLC8A3, SMARCA2, SNTA1, SRC, SSTR1,
SSTR2, SSTR3, SSTR4, SSTR5, ST3GAL5, STXBP1, SYNGAP1, SYNJ1, SZT2, TBC1D24, TIMM50, TNF, TRAK1, TRAPPC2L, TRIM8, TWNK, UBA5, VEGFA, WWOX, YARS2, YWHAG
